Organism: Homo sapiens
Source: Probes & Drugs

Targets (7):
- ALDH1A1 (aldehyde dehydrogenase 1 family member A1): biochemical pActivity 4.55
- CASP3 (caspase 3): biochemical pActivity 4.69
- NPC1 (NPC intracellular cholesterol transporter 1): biochemical pActivity 5.45
- RAB9A (RAB9A, member RAS oncogene family): biochemical pActivity 5.6
- SENP6 (SUMO specific peptidase 6): biochemical pActivity 4.51
- SENP7 (SUMO specific peptidase 7): biochemical pActivity 5.05
- SENP8 (SUMO peptidase family member, NEDD8 specific): biochemical pActivity 4.45

Compound: WAY-298237
